GO term: regulation of mitochondrial mRNA stability
Species: Xenopus laevis
Database: Gene Ontology annotations
Description: Any process that modulates the propensity of mitochondrial mRNA molecules to degradation. Includes processes that both stabilize and destabilize mitochondrial mRNAs.
Identifier: GO:0044528
Parent terms: is a regulation of mRNA stability
Aspect: biological process
Evidence codes: IEA electronic annotation; ISS sequence or structural similarity

Genes annotated directly (1):
- tbrg4.L (transforming growth factor beta regulator 4 L homeolog): acts upstream of or within, IEA; ISS

Genes annotated directly: acts upstream of or within, IEA (4):
fastkd1.L, fastkd2.L, fastkd3.L, fastkd5.L
